Organism: Homo sapiens
Source: Harmonizome dataset CTD Gene-Disease Associations
Set type: disease
Association: gene-disease associations by manual literature curation
Measurement: association by literature curation

Genes (15):
CST1, HRH1, IL5, IL4, SLC22A2, ABCB1, IL6, CCL11, KCNH2, CXCL8, ICAM1, IL13, VCAM1, CYP3A4, CSF2

Gene set: Rhinitis, Allergic, Seasonal
Link: http://ctdbase.org/detail.go?type=disease&acc=MESH:D006255
